Relations of Homo sapiens IGKV3-20 in curated interaction databases, through Pathway Commons

IGKV3-20 interacts with CFTR (IntAct) [PMID 29924966]; CSAG1 (IntAct) [PMID 32761762]; CSAG2 (IntAct) [PMID 32761762]; CSAG3 (IntAct) [PMID 32761762]; F8 (IntAct) [PMID 11418455]; GABARAPL1 (IntAct) [PMID 20562859]; IGHA1 (IntAct) [PMID 15174051].